# bile acid nuclear receptor activity

Organism: Homo sapiens
Source: Gene Ontology annotations
Aspect: molecular function
Evidence codes: IDA direct assay; IEA electronic annotation; TAS traceable author statement

A nuclear receptor activity regulated by a bile acid binding and modulating the transcription of specific gene sets transcribed by RNA polymerase II.

Genes annotated directly (2):
- NR1H4 (nuclear receptor subfamily 1 group H member 4): enables, IDA (has input chenodeoxycholic acid; happens during cellular response to bile acid) PMID:10334992; IDA PMID:21757002; IDA (has input DGKQ; part of cellular response to bile acid) PMID:23767959; TAS; 1 more
- VDR (vitamin D receptor): enables, IDA PMID:12016314

Identifier: GO:0038186
Parent terms: is a nuclear receptor activity
